GO term: regulation of intracellular protein transport
Species: Rattus norvegicus
Database: Gene Ontology annotations
Description: Any process that modulates the frequency, rate or extent of the directed movement of proteins within cells.
Identifier: GO:0033157
Parent terms: is a regulation of intracellular transport; is a regulation of protein transport
Regulates: regulates intracellular protein transport
Child terms with annotated genes: regulation of protein import into nucleus (85); regulation of protein export from nucleus (41); positive regulation of intracellular protein transport (99); negative regulation of intracellular protein transport (33); regulation of protein targeting to vacuolar membrane (1); regulation of axo-dendritic protein transport (1); regulation of endosome to plasma membrane protein transport (6)
Aspect: biological process
Evidence codes: IBA biological aspect of ancestor; IEA electronic annotation; ISO sequence orthology; ISS sequence or structural similarity

Genes annotated directly (6):
- Lcp1 (lymphocyte cytosolic protein 1): involved in, IEA; ISO
- Ndel1 (nudE neurodevelopment protein 1-like 1): involved in, ISO
- Ptpn1 (protein tyrosine phosphatase, non-receptor type 1): involved in, IEA; ISO
- Septin8 (septin 8): involved in, ISS; ISO
- Sh3tc2 (SH3 domain and tetratricopeptide repeats 2): acts upstream of or within, ISO | involved in, IBA
- Snx3 (sorting nexin 3): acts upstream of or within, ISO | involved in, ISS

Further genes annotated to more specific terms (150):
Agtr2, Akap1, Akap5, Akt1, Aldh7a1, Angpt1, Anp32b, Apod, Arhgap44, Asph, B3gat3, Bag3, Bard1, Bmp4, Brca1, Cabp1, Camk1, Camk4, Cd36, Cd36l1, Cdc42, Cdh1, Cdk1, Cdk5, Cdkn2a,
Cep131, Cep290, Chchd4, Chp1, Chp2, Chrm1, Commd1, Ctdspl2, Cwh43, Dctn1, Dmap1, Ect2, Efcab7, Ei24, Eif3e, Emd, Ep300, Epm2a, Fam170a, Fam76b, Fermt1, Flna, Frat1, Gas6, Gli3,
Gper1, Gripap1, Gsk3b, Hcls1, Hdac3, Hnf4a, Hsp90aa1, Hsp90ab1, Hyal2, Ice1, Ifi27, Il4, Il6, Ipo5, Jak2, Jup, Kif20b, Kif3a, Kif5b, Lep, LOC134486712, Mapk1, Mapk14, Mavs, Mdfic,
Mdm2, Mllt6, Nf1, Nfkbia, Nolc1, Nup54, Nup58, Nup62, Nutf2, Oaz1, Oaz2, Oaz3, Park7, Pcm1, Pcnt, Pdcd10, Pik3r1, Pik3r2, Pkia, Pkig, Plk3, Ppm1a, Ppp2ca, Prkaca, Prkcd,
Prkcq, Prkd1, Prpf4b, Prr5l, Ptgs2, Ptpn11, Ptpn14, Ptpn22, Ptpn5, Rab23, Rab29, Ran, Rangap1, Rapgef3, Rbm22, Ripor1, Rufy3, Sfn, Shh, Sirt6, Sirt7, Smo, Sp100, Sumo1, Tardbp,
Tek, Tgfb1, Tgs1, Tnfrsf1a, Tpr, Trim28, Trpv4, Txn1, Uaca, Ubr5, Ufm1, Uhmk1, Vamp2, Vamp7, Wipf1, Xbp1, Xpo1, Xpo4, Ywhab, Ywhae, Zc3h12a, Zdhhc2, Zfand1, Zic1, Zpr1
